Transcription factor: ST18 (ST18 C2H2C-type zinc finger transcription factor)
Species: Homo sapiens
Database: ChEA3 tissue library, fibroblast
Content: genes co-expressed with the factor in samples of this tissue

Co-expressed genes (300):
DNAAF1, CEACAM22P, IYD, TMEM105, C4BPB, RP11-307A17.2, TRIM58, SLC19A3, RP11-124D2.7, CFAP107, MCF2L2, NIM1K, NLRP12, LRMDA, TAF1L, HAMP, SLFN12L, TOGARAM2, GFI1B, MEFV, TRPM6, SIDT1, DCDC1, CEACAM1, SLC25A34,
VSIG1, ZC3H12D, SGSM1, ANKLE1, C2orf81, TBC1D27P, CYP2B7P, DIRAS2, SLC22A11, AC156455.2, IKZF3, PPP5D1P, CDH17, ZNF169, ZIM3, BCL2L15, PRRG4, TCF23, FAM221A, LINC02898, COL28A1, POLN, MYO1F, CD33, MDS2,
CD84, SLC47A1, AC110926.4, FCAR, ABHD1, PRSS40A, BEAN1, PTGES3L, WNT9B, CTC-281F24.3, TMEM145, EYS, COX6B2, RASSF6, RNF125, IGHVII-30-43, TRIM73, ARL11, RP11-231P20.2, MYLK3, NYAP2, LILRB1, CR1, TTYH1, DUOX1,
NPAP1, TMEM40, RP1L1, CYP4B1, ZNF829, ABCB9, STMND1, SIGLEC11, NIBAN3, SPATA6L, GYG2P1, CYTH4, PTPN7, SEC14L4, SFXN2, SLC14A2, TSLIG3C, CD22, RSPH10B2, FFAR4, RP11-153M7.3, CFAP97D1, RSPH10B, HRH4, CCL22,
LRRC74B, WDR97, TTC16, GNRHR2, RP11-551L14.4, PTCHD1, REXO1L1P, ASB18, TCERG1L, CTB-134H23.3, RP11-624J6.2, YWHAQP5, CTB-159G17.3, PDE6A, AL353898.1, HERC2P5, MYCBPAP, AL645728.1, CLEC4M, AC004824.1, AC004824.2, RP11-536C10.3, KLHL6, ZNF713, HERC2P8,
SYTL1, OR13I1P, ATP6V0D2, TERB1, UGT2A1, NCMAP, FGD5P1, IL23R, SLC26A8, ZNF620, PRR19, CSTL1, MAGEB10, FBXW10, C12orf60, SWSAP1, APOC1P1, RP5-1000K24.2, SPN, INO80C, LPAL2, ANKRD45, RP11-382D8.5, ANXA13, AL365202.1,
ARHGAP15, AC090154.1, FRMPD3, CFAP92, PCDHA9, ZNF674, ACSM2A, CA5A, RPS6KA5, MACROD2, ZNF506, RP11-339B9.1, CTCFL, TNFSF14, CLNK, MYO15A, RASGRP4, VENTXP4, TNFRSF9, ZNF843, MRLN, AC005086.2, MTFMT, AGXT, CABP4,
HTN1, ALDH1L1, PSPN, P2RX4, PCDHGA8, RP11-583F2.1, MZB1, MSANTD1, PMCHL1, SLC52A3, PRR23C, BNIP3P37, SLC13A5, LPO, IQCC, CTD-3105H18.18, PYGM, LRRC36, TRPV3, OPA3, KIR3DX1, NOS2P3, OPRD1, FAM153B, ATP10B,
KLK10, VAV1, ZNF396, DGKB, AC073551.1, NECTIN4-AS1, CYP4F8, ZNF157, SLC36A2, GNG7, RP1-274L7.4, SLC34A2, SIGLEC10, CYP1A2, SACK1F, AC131263.1, CCDC88B, ATP1A4, AC008072.1, ETFBKMT, SCIMP, GGT6, DOCK8, ADGRG2, NR1I3,
TRPM8, CIMIP5, CFAP221, ZNF793, CTD-2521M24.4, UNC80, NOS1, LDHAL6CP, SERPINA10, FUT6, TAS2R4, C1orf167, AC008759.1, PCDHA4, CYP3A43, GADL1, PDE6B, ANKRD44, CLEC7A, HYAL4, INGX, HTRA4, AP4S1, CACNB4, SLC30A3,
FAM227A, RP11-809N15.3, DMC1, MAP4K1, RP11-74M13.4, SMPD3, CYP46A1, LINC03042, DLEU1, ONECUT3, ZNF716, RP11-44F14.1, CATSPERB, GP2, ACER1, AKR1B15, RP11-484L7.2, ZNF785, UGT2B4, RPL21P135, RPS6KL1, ARHGDIG, MAEL, LILRA6, SLC30A2,
LGALS4, AC008565.1, RP11-169L17.3, VWA5B1, STAP2, FAM9C, GOLGA2P5, ABCA13, CCDC57, KCNE3, RDH16, CHST6, ACOT11, PINLYP, RP11-1348G14.1, MORN3, OR4A14P, AC007347.1, AL691477.1, SPACA6, TLCD3B, TMEM150B, HTR3B, DMBT1L1, UBE2Q2P2
